unphosphorylated
Homo sapiens, Harmonizome dataset GeneRIF Biological Term Annotations

Set type: biological term
Association: gene-biological term associations from literature-supported statements describing functions of genes
Measurement: association by literature curation

Genes (44):
PEA15, PRKCG, TNNI3, STAT2, MAP2K2, PAK1, CALD1, NISCH, STAT1, STAT6, FHIT, MAP2K6, CREB1, COPS5, MYC, MUC4, TNFSF10, FGFR2, RNF31, STAT5A, TNK2, ERBIN, SSTR2, MAPT, DMTN,
AKT1, OTULIN, PLK1, PLN, PIK3R2, RPS6, PTEN, SLBP, MARCKS, SLAMF1, CDC25C, ERBB2, FOXO1, MAP2K1, STAT3, RPS6KB1, PIK3R1, SH2D1A, IFNG
